# Acute non lymphoblastic leukemia

Organism: Homo sapiens
Source: Enrichr library Rare Diseases GeneRIF ARCHS4 Predictions
Set type: genes associated with a disease
Resource: https://www.ncbi.nlm.nih.gov/gene/about-generif

Genes (200):
WAS, GBP2, TGFB1, BAZ2A, MYO1G, ARHGAP45, FMNL1, MCL1, ARRB2, NUP210, SP1, CRTC2, IKZF1, DOCK2, MED13L, MAP3K3, CCDC88B, LYN, ADAR, CYTH1, SRRM2, SF1, DIAPH1, GNAI2, SYK,
CSK, SMAP2, PTPN6, PIK3R5, ACTR2, ARHGAP25, THEMIS2, AKNA, MLLT6, GRK6, LCP2, KDM2A, SRCAP, FOSL2, NCF2, TBC1D2B, PLCB2, PTK2B, TYK2, IL17RA, REXO1, STXBP2, SUN2, ACIN1, TLR8,
PREX1, CMTR1, MBNL1, APOBR, MAPKAPK2, CSRNP1, IRF1, STAT5B, RNF166, LILRB3, TRAPPC10, DOCK8, ZNF592, HLA-E, DENND4B, PIK3CD, NCKAP1L, MAN2B1, LGALS9, TLN1, TCIRG1, ABCA7, ARHGEF1, PBX2, DCAF15,
STX11, SH3BP1, IRAK3, NOD2, GAK, ARHGAP4, RAPGEF1, CTDSP1, ATP2A3, NRROS, TMC6, MYH9, SBNO2, MYO1F, UNC13D, CCDC88C, HLA-A, CDC42SE1, PPP1R18, SLC12A6, VASP, NADK, LRCH4, HDAC7, LCP1,
WDR81, GMIP, RNF213, ADCY7, PRMT2IP, IL4R, VSIR, TNFRSF1B, ARHGEF2, TLR2, IL10RA, FBRS, ARAP1, RELT, CSF2RB, SEPTIN9, LAPTM5, C11orf21, TAGAP, ADGRE2, KLF13, ARHGAP9, SSH2, ANAPC2, EFHD2,
NBEAL2, NCF4, ISY1-RAB43, ELF4, DOCK11, ARHGAP27, XPO6, HCK, STAT5A, STK40, TRIM25, ADAM8, PACS1, HCLS1, PRKCD, STAT6, HLA-B, EML3, DNM2, CSNK1G2, IGF2R, PSD4, ADGRE5, RASSF5, PARVG,
SIPA1, KDM5C, PTPRC, ITGAX, ELL, CORO1A, GRK2, ARHGAP30, DENND3, RIN3, AOAH, TAP1, FAM53B, TEP1, KDM6B, PPP6R1, KHNYN, WIPF1, LILRB2, RNF169, GPSM3, RP11-488L18.4, DOK3, TMC8, INPP5D,
RAB35, RASAL3, DDX17, APBB1IP, OGFR, ZDHHC18, CHST11, RPS6KA1, SPN, MYO9B, CFP, EHBP1L1, NLRC5, ATG16L2, TMEM127, MSN, PIK3CG, SMCR8, CLASRP, CYTH4, UPF1, AP5B1, LENG8, RASGRP2, EVI2B
